Anterior pretectal nucleus
Mus musculus, Enrichr library Allen Brain Atlas

Set type: genes expressed above or below the brain average in a brain structure
Resource: http://www.brain-map.org/

Up-regulated or higher (301):
C16ORF96, C1ql2, Tmem19, Carmil1, Olfm4, Adgrf5, Loxl3, Tafa3, Bbs10, Gcdh, Dpy19l2, Snx15, Hsf2bp, Pcdhgc3, Ube2d1, Prkg2, Slc4a7, ZNF205, Dhx35, Igbp1, Duox1, Zdhhc22, Pakap, KIAA0586, Rsl1d1,
Laptm5, Lyg2, Cck, Pikfyve, Clcnkb, Csf2ra, Tcf7l1, Ntng1, Fbxo24, Ngrn, Brpf1, Krt15, Cachd1, Ppp1r3b, Dhx32, Vps45, Pkd1l1, Nudt13, Slc7a13, Pou4f3, Srrt, Klhl22, Fcrl1, Spock3, Wnt5b,
Atxn7l2, Kdm4c, Kntc1, Ttn, Vwa3b, Slc44a2, Hes3, Rgs16, Sec24d, Prdm5, Tab2, Spon1, Ttc13, Bcor, Clvs2, Pa2g4, Cit, Fyn, Foxh1, Ptpn3, Acbd7, Tdo2, Med16, Htr4, Irag1,
Kmt5a, Slfnl1, Prkcd, Pou5f1, Shisal1, Gckr, Tanc1, Gtpbp10, Zmat4, Tmprss3, Shisa9, Lhfpl2, Ddx4, Marchf11, Ppie, Snapc2, Gata3, Fzd1, Sestd1, Tbc1d22a, Ranbp6, Crlf1, Stag3, Ccdc28b, Fars2,
Rasl10a, Ciita, Nsun7, Unc5a, Plekhg1, Aqp2, Kctd15, Wfikkn1, Ehd1, Insc, Dtwd2, Pdzd11, Stx5a, Nfam1, C11ORF94, Tnc, C19ORF18, Rcc2, ZNF726, Pcgf6, Galnt17, Npr2, Dusp19, Wipi1, Fam110b,
Zfpm2, Lrtm2, Cnot8, Ccdc85a, Epha1, Shprh, Leng1, Cdkl1, ZNF566, Cdh9, Adarb1, Tnf, Srek1, Ccbe1, Sack1g, Agfg1, Nxt2, Prox1, Or51d1, Gtsf1, Trit1, Tdp1, Vgll2, Slc25a42, Fzd5,
Agxt2, C11ORF95, Elp1, Tnnt1, Btbd16, Rccd1, Slc29a1, Necap2, Nt5dc3, Smoc2, Dpf3, Aqp3, Pdp1, Gngt2, Smarcd2, Unc79, Slitrk6, Prc1, Myo15a, Kif13a, Med17, Supv3l1, Spaca7, Cnksr3, Cldnd2,
Ctnnd1, Oprd1, Lrp1b, Ppp1r13b, Emg1, Epha7, Ranbp17, Zscan21, Mtmr12, St18, Ralgapa2, Lrrtm4, Med12l, Syt9, OR1I1, Pias2, Tsks, Tcf7l2, Vav3, Sorbs1, Drd3, Trim65, Glrx2, Fnip2, Cnot10,
Hoxb8, Epha2, Slc7a6, Cdh8, Cd93, Dgka, Tex13b, Cavin4, Trpc6, Chrna4, Trim11, Senp8, Dusp4, F2rl2, Zcchc7, Adra2b, Or6n1, Mef2a, Ptger3, Cacna1c, Taf1a, Mtr, Gpr4, Ezh1, Ptpn11,
Plcb4, Map3k14, Ybey, Msx2, Dsg3, Grid2ip, Ly6d, Arl5b, Rbms3, Tsga13, Dsp, Gabra4, Vps13c, Dmrta1, Clcf1, Dusp7, Snx29, Tufm, Lct, Plk5, Rnase11, Slitrk3, Prdm6, Reep2, Cdc23,
Nphs1, Dgki, Megf9, Sp1, Prap1, Gdpd4, Irf6, Gfra4, Tyrp1, Safb2, Nell1, Phip, Actl9, Spo11, Fabp1, Lrfn5, Stxbp6, Cyp7b1, Ramp3, Iqgap2, Sipa1l3, Tex101, Dcakd, Mas1, Rln1,
Gpr12, Lrrtm1, Sars2, Cry1, Serpini2, Syt7, Kcnj9, Col16a1, Epha8, Slc25a34, Ddx41, Nfatc2, Klf13, Rfx6, Edem2, Tnfrsf25, Fabp4, Tmem150a, Samd5, Nherf1, Clmn, Bok, Mmp13, Arsj, Mib2,
Ppp2r5d

Down-regulated or lower (300):
A4galt, Acads, Ace, ACSM2A, Adamts2, Adamtsl5, Prg3, Aldh1a3, Aldh1l2, Alkbh1, Alpk3, Angpt1, Ankrd28, Aox1, Ap3s2, Arhgef16, Arl4a, Art3, Arx, Asb2, Ascc3, Atg12, Atg2a, Rad54l, AW554918,
B3gnt7, Bag2, Bcl2l10, Bcr, Bid, Birc2, Boc, Bsdc1, Btk, C12ORF60, C15ORF26, C15ORF57, C17ORF80, C19ORF60, C1galt1, C1ORF85, Capza3, Catsperg2, Cblc, Ccdc83, Ccn4, CCT8L2, Cd200r1, Cd72, Cd80,
Cdc14b, Cdc42bpb, Cdhr2, Cenph, Cep350, Cept1, Cfap68, Cfb, Cgn, Chchd4, Chek1, Cish, Cldn9, Clec12a, Clu, Cnr1, Col19a1, Col6a1, Col7a1, Cpa4, Creb1, Creb3l3, Crh, Cripto, Csk,
Cyb5b, Cyb5r1, Dbt, Dhh, Dmp1, Dnase2a, Dnd1, Drc10, Dscam, Dydc2, Ebpl, Eda2r, Eddm3b, Eid2b, Eif4ebp3, Eloc, Emd, Ephx1, Eps8l3, Epx, Erap1, Fam167a, Fancg, Fbn2, Fbxo36,
Fdft1, Fetub, Fgf6, Fhad1, Fosl1, Foxb1, Foxd1, Fuca2, Gabra6, Galnt1, Gask1a, Gbp7, Gfus, Gmds, Gnpnat1, Gpr171, Grem2, Gsc, Gsdma, Gspt2, Gys1, Hacd1, Hmox1, Hoxb1, Hoxc4,
Hoxd8, Hpcal1, Hpgds, Ido1, Ifit1, Impa2, Impg2, Ints8, Itgad, Itgb5, Jaml, Jund, Kcne2, Kcne4, Kcnk13, Kif23, Krt84, Larp1, Ldoc1, Lmna, LOC102288414, Loxl1, Lpar5, Lrit2, Lrrc8a,
Map2k2, Map3k11, Mcoln3, Mcrs1, Mdc1, Meis2, Mmp11, Morn3, Mrpl32, Mrpl35, MS4A6A, Pip, Mylpf, Myo10, Naa16, Nagk, Ndst2, Negr1, Niban1, Nkpd1, Nmur2, Nsdhl, Nsun6, Ntsr1, Nuak1,
Nudt16, Nudt6, Nynrin, Odf2l, Olfml1, Onecut2, Osbpl1a, Osgin1, Otog, Padi1, Paics, Panx1, Pag1, Patz1, Pcsk9, Pctp, Pde3b, Pdia3, Pdik1l, Pdss2, Pex11b, Pex12, Pex5, Pfdn4, Pid1,
Pigk, PIH1D3, Pik3c2a, Pkd1l2, Plpp7, Pnpla2, Pou2af3, Ppil1, Ppy, Prdm14, Prelp, Prkx, Psme1, Ptk7, Ptprr, Qprt, Rab2b, Rassf7, REG1A, Rfxank, Riox2, Ropn1l, Rpap1, Rtl5, S100a10,
S1pr4, Serac1, Sfrp1, Shh, Sirt4, Slc16a3, Slc26a8, Slc2a8, Slc33a1, Slc41a3, Slc43a1, Slc5a7, Slc68a1, Slc7a1, Slc7a5, Slit2, Smtnl2, Snrnp27, Snrpd2, Snx5, Spata7, Srbd1, Sspo, Ssr4, Stk32a,
Stom, Stx17, Surf4, Sync, Sypl2, Tap2, Tarm1, Tas2r146-ps1, TAS2R7, Tbata, Tbl1x, Tbx10, Tcl1, Tent5d, Terf2ip, Tex22, Tgif2lx1, Thumpd2, Tmem175, Tmem185b, Tmem240, Tmem97, Tra2b, Trappc5, Trhr,
Trmt9b, Trp53i13, Trpc7, Tshz2, Tubgcp4, Txn1, Ufsp1, Uso1, Utrn, Vpreb3, Washc1, Xirp1, Yap1, Zbp1, Zbtb2, Zc3h12c, Zfp42, Zfp473, Zfp879, Zfyve19, Zg16, ZNF208, ZNF446, Zranb3, Zswim3
